# Sitagliptin

Organism: Homo sapiens
Source: DSigDB
Evidence: approved drug, PubChem bioassay activity

Targets (2):
- DPP4 (dipeptidyl peptidase 4): IC50 0.0035 uM; IC50 0.007 uM; IC50 0.01 uM; IC50 0.018 uM
- DPP8 (dipeptidyl peptidase 8): IC50 32.8 uM; IC50 33.6 uM; IC50 48.0 uM
